Set: HUTU80
Species: Homo sapiens
Database: Harmonizome dataset Achilles Cell Line Gene Essentiality Profiles
Set type: cell line
Association: gene-cell line associations by sensitivity of cell line to gene knockdown
Measurement: relative cell proliferation

Increased fitness (186):
PON1, SMARCC1, TNS1, TXNDC8, PLSCR3, H4C5, HLA-DRB5, ZNF460, SLC4A1, ZFYVE9, KRT24, PGM1, SOAT2, ALG5, GPR174, RHO, SLC37A2, CBX7, HOMER2, ULK2, MDFI, RAB6B, KCNH7, OTUD7A, PPP1R10,
DGKQ, KRT19, FFAR3, HLA-E, POP1, MITF, PSKH2, SMARCB1, DHTKD1, CNTFR, TSKU, GNA14, ALG1L1P, RYR2, PDHA2, RYK, SLC27A6, CWF19L1, TRIM36, SON, NME1, CAP1, GNA11, LARGE2, SMPDL3A,
ZNF16, PLAU, JUNB, SORD, CIRSR, A2ML1, PSMD13, LIPH, PRDX6, ZFX, DPP9, TRAPPC8, USP40, SLC6A7, RARB, CITED2, HESX1, PLCB4, ZNF737, IFNA13, IL17A, QRFPR, AOC2, ZNF107, MAST2,
PLK4, TAF2, TXNDC5, OTUD7B, PRKG1, ADCY7, EXOSC9, LY75-CD302, STX19, ACTN4, AEBP1, UBE4B, ACHE, DRAP1, LARS1, DPRX, GPR141, DRD3, GMPS, JMJD7-PLA2G4B, IFNA1, TRPM5, MIF, EGLN1, GPSM1,
IRAK4, TAS2R45, MAN1A2, RREB1, GTF2A1, PRR15L, PTPRCAP, ACTR3B, TMED6, PSMB3, H2AC4, NR0B2, LOC100506859, CXCR2, MBIP, IFNA5, EFCAB11, PRPSAP2, SCN11A, AP1G1, AMDHD1, MON1B, TLX1, PFAS, NGF,
IKBKB, ATP6V1D, PDHA1, PCDHB4, PRSS2, DPF2, PCDHB9, ADORA1, DEGS2, PDCL, ZNF729, PDE6D, CHML, ARL13B, AXIN2, RDH5, ATP5F1D, ZNF253, NUCKS1, MUSK, WHR1, CNGB3, CTDNEP1, SAP30L, CIB3,
SRM, LIG4, DRD2, RBBP7, PECAM1, HLA-DRB1, TCF19, PGF, IGF1, MAPK9, ZMAT2, RIC8B, ATP6V1B1, GBX2, MC3R, ASMTL, DDAH1, FBXL20, P3H1, CPQ, GFOD1, RBBP6, LOC93432, NUP153, PDAP1,
HMGCS1, BAG1, GNG7, IFNA2, ZNF257, AADAC, KRT73, EYS, QSOX1, EBF2, TIPE2

Decreased fitness (176):
LYZL1, ZNF329, ARHGDIB, TXNDC17, ATP6V0D2, SLC37A1, FHIT, NDN, ZNF143, NOTCH1, ZNF521, YEATS4, IL18, GEN1, FLG2, SLC26A1, APAF1, UBXN8, AKIP1, AFP, P2RX4, NCAPD2, KDM4C, RTRAF, WEE1,
SMPD1, PPT1, CPN1, KIR2DL1, GALE, CLEC3B, TNFSF12-TNFSF13, SLC31A1, L3MBTL4, COX7C, KIR2DS5, ABCB11, TLE1, EED, MXRA5, PDE12, ZNF497, ARHGAP1, CCNDBP1, CBR1, FOXP2, LRRFIP1, TFPI, OPN4, ENPP3,
ATP1B1, UBE2D3, PRDM7, GRIN3A, DCP1B, DNAJC6, ZNF554, GPR75, TXN, VPS26A, NT5C1B-RDH14, H2BC11, GYS1, DCT, DUX3, HARS2, ENPP5, SUZ12, SIRT5, STK38L, HOXC8, AP3D1, CHST10, MAGED1, PKHD1,
BBS4, EDAR, OR10S1, F2, ITGAL, STYX, HSDL2, PTPN1, PSAT1, SENP8, ACOT12, NDUFA9, KCNK4, NDUFV1, PDCD1, MDM4, MYO3A, UBTF, AGAP5, AHCYL1, CD248, GAL, TNFSF12, CYC1, CSF3R,
CYP3A4, KDM5D, VHLL, GATAD2A, LMO4, POLL, SLC16A7, CDKL3, PPP4R1L, AHR, PRDX1, HOMEZ, LEP, SATL1, YES1, TRPV5, PI4KB, DNAJC7, INSR, H3C1, RGN, KRT6A, ESX1, RRAGB, ARHGAP15,
PTDSS2, ZNF462, TRPM2, NKX2-2, CLEC4F, CSGALNACT1, RNMT, CRLF3, F3, ZNF423, SYNRG, HELLS, PSMA7, ZNF101, KIF13B, TPM3, NECAB2, NUDT6, UGDH, DRG2, SPR, HSPA8, SNTB1, PLSCR4, MAP2,
ZNF430, UBXN6, BPGM, NME3, ATP6V1E2, CPB2, ABO, KRTAP23-1, BRIP1, IFNA8, UIMC1, ALDH1A3, NDUFB8, RYBP, ENTPD3, NDUFA10, MKRN1, ZNF77, MDH1B, EGR3, ARHGEF12, HCCS, SGO1, PTPN7, UBR2,
SLC34A1
